Organism: Xenopus tropicalis
Source: Alliance of Genome Resources disease annotations
Evidence codes: IEA electronic annotation

Associated genes (1):
- hoxa13 (homeobox A13): implicated via orthology, IEA based on HOXA13 (Hsa)

Disease: Guttmacher syndrome
A syndrome characterized by preaxial deficiencies of the hands and feet, postaxial polydactyly of the hands, and hypospadias that has material basis in heterozygous mutation in the HOXA13 gene on chromosome 7p15.2.
Identifier: DOID:0111544
Synonyms: autosomal dominant preaxial deficiency, postaxial polydactyly, and hypospadias; preaxial deficiency, postaxial polydactyly and hypospadias; preaxial deficiency-postaxial polydactyly-hypospadias syndrome
Parent terms: is a autosomal dominant disease; is a hypospadias; is a syndrome; is a Postaxial Polydactyly; is a Preaxial Polydactyly; is a Multiple Abnormalities
